rostral ventrolateral reticular area
Mus musculus, Enrichr library Allen Brain Atlas

Set type: genes expressed above or below the brain average in a brain structure
Resource: http://www.brain-map.org/

Up-regulated or higher (301):
A4gnt, Aanat, Abcg2, Abtb2, Acr, Actbl2, Adat2, Adgrf4, Adgrg7, Ahsg, AKR1C3, Aldh1l2, Ambn, Amdhd2, Ano2, Apoa1, Apobec4, Asb11, Bambi, Barhl1, Bcs1l, Best2, Bik, Birc3, Bpifc,
Btn1a1, C1ORF74, C20ORF195, Calcr, Calml4, CALML5, Cass4, Cav1, CCDC169-SOHLH2, Ccdc34, Ccdc77, Ccl1, Ccna1, Ccno, Ccr6, Ccs, Cd151, Cd300lf, Cd79a, Cdcp2, Ceacam19, Cenpq, Chad, Chpt1, Ciao2a,
Cideb, Cidec, Cldn7, Cldnd2, Cmtm3, Col14a1, Col5a2, Col9a1, Crabp2, Crygs, Cyp1b1, Cyp2r1, Cyp2u1, Dapl1, Dbh, Ddb2, Det1, Dlx2, Dmrta1, Dnai7, Dnali1, Dock8, Eaf2, Edaradd, Edn2,
Eif4b, Elof1, Engase, Fam149b, Fam169a, FAM90A1, Fars2, Fcgbp, Fermt3, Flt3l, Foxa3, Foxr1, Frg1, Frs3, Fscn3, Fzd6, Gata6, Gbgt1, Gbx2, Gem, Ghrh, Gmds, Gna14, Golga4, Gpc2,
Gpha2, Gphb5, Gpn3, Gpr183, Gpx7, Grap2, Gsdmd, Gstm4, Gtf3c5, Hal, Herc6, Hilpda, HLA-A, Hmx1, Hnrnpr, Hspb2, Htr7, Igbp1, Igsf6, Il10ra, Il12rb1, Il16, Il17f, Il18rap, Il6ra,
Il7, Ints9, Irak3, Irak4, Irgm1, Itga1, Itga4, Izumo3, Kcna7, Kctd5, KIAA1324L, KIAA1751, KIAA1919, Krt13, Krt25, Krt28, Krt81, Lad1, Lamb2, Lamp3, Lap3, Lats1, Ldhc, Lims1, Lmo1,
LOC100505478, Lpin3, Lsm2, Lsm3, Lss, Lum, Mall, Maoa, Mapk12, Mboat1, Mcm8, Med8, Micall2, MMP23B, Mmp3, Morn5, Mrpl33, Mrps2, Mrps24, Ms4a13, MS4A6A, Msto1, Mtap, Mthfd2, Nccrp1,
Nfe2l2, Nod1, Nr1h3, Nrap, Nrg4, Nudcd2, Nup43, Nxnl2, Odf2l, Or13g1, Or1d2, Or2c1, Or4c3, OR4C45, Or4k1, Otop3, Pak2, Pappa, Parp16, Pcnx3, Pdilt, Peli2, Pigf, Phf7, Pik3cg,
Pilrb1, Pkhd1l1, Plcb2, Polm, Popdc2, Ppp1r27, Ppp1r3a, Prkab1, Prrg1, Prrx1, Prrx2, Prss35, Pspn, Pter, Qpct, Rab44, Rarres1, Rbm4b, Relb, Rhebl1, Rpp21, Rtkn2, Rwdd2b, S100a10, Samd3,
Sbno2, Scaper, Seh1l, Sema4a, Serinc4, Setbp1, Sgca, Shh, Shq1, Shroom1, Siah3, Sit1, Slc15a5, Slc16a5, Slc19a3, Slc22a2, Slc33a2, Slc38a11, Slc44a3, Lat2, Smpx, Snip1, Snx20, Snx8, Sowahd,
Spata9, Sprr3, Spty2d1, Srms, Stambpl1, Sycn, Syt15, Taf1d, Tap1, Tapt1, Tas1r3, TAS2R1, Tbc1d21, Thada, Tigd4, Tm7sf2, Tmc1, Tmc6, Tmem128, Tmem219, Tmem37, Tmprss5, Tnni3, Tph2, Trdn,
Trex2, Trim28, Trim42, Ube2g2, Unc119, Urb2, Vac14, Vwa2, Wbp2nl, Wdfy4, Wdr72, Wdr76, Wnt10b, Wnt8b, Xpnpep2, Zbtb6, Zdhhc19, Zfand2a, Zfp511, Zfp618, Zmpste24, ZNF362, ZNF559-ZNF177, Znrf4, Zp3,
Zscan29

Down-regulated or lower (300):
Tspan3, Mdm4, Ssb, Snap25, Eif2ak2, Ctsf, Irak1, Kif11, Cd200r1l, Zcchc18, Psmd4, Olig2, Irx1, Ereg, Afg3l2, Dmtf1, Syngr3, Chrnb2, Zwint, Mapk8ip1, Slc39a7, Cd9, Rtn4, Ndufs3, Pex16,
Polb, Spag9, Syngr2, Ppp2r3a, Atat1, Sh2b1, Nr2f2, Kif22, Zfp664, Samsn1, Eif5a, Srgap3, Hnrnpk, Ctdsp2, Fgf14, Wdr43, Ythdf3, Psap, Cct2, Sobp, Rplp0, Eef1a1, Svbp, Kdm4b, Dtx1,
Psmg3, Tmem68, Ccnt2, Tmem201, Disp2, Atf4, Xcl1, Lars1, Dnajc27, Drap1, Ina, Cox7b, Atp6v0c, Epha6, Nob1, C12ORF55, Slc25a27, Capza1, Chga, Sap30bp, Ncdn, Pde6d, Kdm6b, ZNF397, Sorl1,
Fgf1, Ubl3, ZNF780A, Atp6v1b2, Tle5, Hyou1, Zscan22, Atp5pd, Extl2, Malt1, Ppp2r2c, Samd7, Imp3, Tmed10, Rpl7, Dctn1, Sncb, Brwd1, Ilf3, Senp2, Bbc3, Pla2g4e, Gpr37, Mdh1, Ntan1,
Satb1, Srfbp1, Pdss1, Ergic1, Palm3, Prkrip1, Tmem127, Retreg2, Man1b1, Hnrnpl, Vegfa, Rbbp7, Bub3, St13, Optc, Rnf215, Cabin1, Tmem108, Nup210, Dip2a, Bop1, Gtf2f1, Pisd, Frmd4a, Vtn,
Bclaf1, Pdcd4, Cdc16, Acsbg1, Sgms1, Barhl2, Dnm1, Slc27a1, Ring1, Capns1, Prepl, Stau2, Ppan, Smarcc2, Arl3, Ywhae, Kynu, Snapc4, Arrb2, Fuca1, Cox6b1, Unc80, Ppp6r3, Mapk8ip2, Igfbpl1,
Clp1, Acin1, Tbce, C5ORF34, Txndc9, Ak1, Atp6v0a2, Smarca2, Dnmt1, Cirsr, Ncam2, Sf3a1, Ywhag, Edc4, Ndfip1, Ip6k1, Eno2, Slc7a4, Dmac2, Ccdc47, Stk25, Sympk, Gjb2, Dner, Ndrg3,
Sik2, Fbxo4, Stx1b, Fkbp15, Stk38, Glipr1l2, Aip, Gdi1, Snx3, Itfg1, Eftud2, Nktr, Fbxl5, Rph3al, Cul1, Rela, Zfp239, Ptk2, Smap2, Itpripl2, Armc10, Sos1, Vps28, Cert1, Actc1,
Aplp2, Vps37b, Gabbr1, Krabd3, Tial1, Necap1, Puf60, Dnajc4, Shank2, Tsku, Rpl31, Macroh2a2, Spcs1, Rgl1, Tmx2, Eif2b1, Reep5, F8, Dlg1, Rd3, Ctbp1, Mthfs, Mthfr, Fxn, Ttyh3,
Ran, Pbx2, Mus81, C3ORF14, C5ORF51, Kansl1, Rangap1, Syne1, Cst3, Rhpn2, Rpf2, Tifab, Mgrn1, Atp1b2, Zfp12, Mllt1, Ppp1r18, Igsf8, Znrf1, Dop1b, Pdha1, Brsk1, Atp8b2, KIAA0100, Atxn2l,
Tmem138, Cnot3, C1ORF43, Cstf2, Tm2d3, Amd1, Chchd3, Api5, Pmvk, E2f1, Sik3, Sap130, Rpl10, Ivd, Dis3l2, Arf1, Son, App, Ifnar1, Fam193a, Rab11fip3, Actb, Mdga1, Scg5, Tfcp2,
Prep, Slc35a1, Rab30, Pes1, Acox1, Cacna1d, Ero1a, Slc35d3, C6ORF222, Arhgap44, Prrc2a, Zmynd8, Pwwp2a, Rab11b, Arfgap2, Tob1, Spock2, Ucn3, P4hb, Arhgef3, Traf3ip2, Snx9, Serinc5, Thrap3, Atp6v1c1
